# SRF (serum response factor)

Organism: Homo sapiens
Source: TransmiR v3, literature

Activated microRNAs (12):
- hsa-mir-1-2: PMID 15951802
- hsa-mir-29b: PMID 26044095
- hsa-mir-199a-2: PMID 23764775, 25080937
- hsa-mir-143: PMID 19720868
- hsa-mir-206: PMID 28342807
- hsa-mir-1-1: PMID 15951802
- hsa-mir-214: PMID 23764775
- hsa-mir-145: PMID 19720868
- hsa-mir-210: HEK-293T, ChIP; PMID 23818299
- hsa-mir-199a-1: PMID 25080937
- hsa-mir-21: vascular smooth muscle cells, Luciferase reporter assay; PMID 29858071
- hsa-mir-3120: PMID 23764775
